# fasciculation of sensory neuron axon

Organism: Mus musculus
Source: Gene Ontology annotations
Aspect: biological process
Evidence codes: IEA electronic annotation; IMP mutant phenotype

The collection of sensory neuron axons into a bundle of rods, known as a fascicle.

Genes annotated directly (3):
- Epha4 (Eph receptor A4): involved in, IMP PMID:18403711; IEA
- Megf8 (multiple EGF-like-domains 8): involved in, IMP (occurs in ophthalmic vein) PMID:24052814
- Epha3 (Eph receptor A3): involved in, IMP PMID:21791286; IEA

Identifier: GO:0097155
Parent terms: is a axonal fasciculation
